# RNA cap trimethylguanosine synthase activity

Organism: Caenorhabditis elegans
Source: Gene Ontology annotations
Aspect: molecular function
Evidence codes: IBA biological aspect of ancestor

Catalysis of two successive methyl transfer reactions from AdoMet to the N-2 atom of guanosine, thereby converting 7-methylguanosine in an RNA cap to 2,2,7 trimethylguanosine.

Genes annotated directly (1):
- tgs-1 (Trimethylguanosine synthase): enables, IBA

Identifier: GO:0071164
Synonyms: cap hypermethylase activity; RNA trimethylguanosine synthase activity
Parent terms: is a RNA methyltransferase activity; is a S-adenosylmethionine-dependent methyltransferase activity
